# 693228-63-6

Organism: Homo sapiens
Source: DSigDB
Evidence: PubChem bioassay activity

Targets (1):
- YES1 (YES proto-oncogene 1, Src family tyrosine kinase): Potency 0.3075 uM
